# eukaryotic translation initiation factor 2alpha kinase activity

Organism: Arabidopsis thaliana
Source: Gene Ontology annotations
Aspect: molecular function
Evidence codes: IBA biological aspect of ancestor; IDA direct assay

Catalysis of the reaction: ATP + [eukaryotic translation initiation factor 2 alpha subunit] = ADP + [eukaryotic translation initiation factor 2 alpha subunit] phosphate.

Genes annotated directly (1):
- GCN2 (protein kinase family protein): enables, IDA PMID:22672016; IBA

Identifier: GO:0004694
Parent terms: is a protein serine/threonine kinase activity
